# negative regulation of epithelial cell proliferation

Organism: Homo sapiens
Source: Gene Ontology annotations
Aspect: biological process
Evidence codes: IDA direct assay; IEA electronic annotation; IMP mutant phenotype; ISS sequence or structural similarity; TAS traceable author statement

Any process that stops, prevents or reduces the rate or extent of epithelial cell proliferation.

Genes annotated directly (23):
- SFRP2 (secreted frizzled related protein 2): involved in, IDA PMID:19095296
- PEX2 (peroxisomal biogenesis factor 2): involved in, IMP PMID:18987311
- GDF5 (growth differentiation factor 5): involved in, IDA (occurs in corneal epithelial cell) PMID:9950587
- CDKN2B (cyclin dependent kinase inhibitor 2B): involved in, IMP PMID:16943770
- TGFB2 (transforming growth factor beta 2): involved in, IMP PMID:16943770; IDA PMID:17217916
- CDC73 (cell division cycle 73): involved in, IMP PMID:18987311
- HPN (hepsin): involved in, IDA PMID:19843851
- EREG (epiregulin): involved in, TAS PMID:10681561
- IL26 (interleukin 26): involved in, IDA PMID:18483078
- EPPK1 (epiplakin 1): involved in, IMP PMID:27206504; IEA
- SFRP1 (secreted frizzled related protein 1): involved in, IDA PMID:19095296
- MARVELD3 (MARVEL domain containing 3): acts upstream of or within, IMP PMID:24567356
- TGFB1 (transforming growth factor beta 1): involved in, IMP PMID:16943770; IDA (occurs in corneal epithelial cell) PMID:9950587; IEA
- B2M (beta-2-microglobulin): involved in, IDA (occurs in epithelial cell of lung; part of cellular response to nicotine) PMID:28213472
- CDK6 (cyclin dependent kinase 6): involved in, IMP PMID:14985467
- TMIGD1 (transmembrane and immunoglobulin domain containing 1): acts upstream of or within, IDA (occurs in intestinal epithelial cell) PMID:33129760 | involved in, IEA
- DAB2IP (DAB2 interacting protein): involved in, IMP PMID:20154697
- MCC (MCC regulator of Wnt signaling pathway): involved in, IDA PMID:18591935
- TINF2 (TERF1 interacting nuclear factor 2): involved in, IMP PMID:15741234
- MAGED1 (MAGE family member D1): involved in, IDA PMID:15930293
- MIR29B1 (microRNA 29b-1): involved in, ISS (occurs in intestine)
- CDKN1C (cyclin dependent kinase inhibitor 1C): involved in, IMP PMID:16943770
- DUSP10 (dual specificity phosphatase 10): involved in, ISS (occurs in colon); IEA

Genes annotated directly: involved in, ISS (5):
- MTSS1 (MTSS I-BAR domain containing 1)
- NKX3-1 (NK3 homeobox 1)
- NLRC3 (NLR family CARD domain containing 3)
- SOX9 (SRY-box transcription factor 9)
- TGFBR3 (transforming growth factor beta receptor 3)

Genes annotated directly: involved in, ISS; IEA (5):
NUPR1, DSC1, RUNX3, AQP11, KRT4

Genes annotated directly: involved in, IEA (4):
- DAB2 (DAB adaptor protein 2)
- FGFR2 (fibroblast growth factor receptor 2)
- ISL1 (ISL LIM homeobox 1)
- JUND (JunD proto-oncogene, AP-1 transcription factor subunit)

Further genes annotated to more specific terms (93):
- MMRN2 (multimerin 2)
- MEF2C (myocyte enhancer factor 2C)
- MIR2355 (microRNA 2355)
- DLL4 (delta like canonical Notch ligand 4)
- NFIB (nuclear factor I B)
- MIR193A (microRNA 193a)
- ATP5IF1 (ATP synthase inhibitory factor subunit 1)
- MIR342 (microRNA 342)
- MIR483 (microRNA 483)
- MIR29C (microRNA 29c)
- MIR16-1 (microRNA 16-1)
- ALOX5 (arachidonate 5-lipoxygenase)
- NGFR (nerve growth factor receptor)
- CCL2 (C-C motif chemokine ligand 2)
- PPARG (peroxisome proliferator activated receptor gamma)
- IL12A (interleukin 12A)
- MIR424 (microRNA 424)
- ENG (endoglin)
- TNMD (tenomodulin)
- IL12B (interleukin 12B)
- RAP1GAP (RAP1 GTPase activating protein)
- GDF2 (growth differentiation factor 2)
- MIR26A1 (microRNA 26a-1)
- MIR205 (microRNA 205)
- COL4A3 (collagen type IV alpha 3 chain)
- NF1 (neurofibromin 1)
- MIR361 (microRNA 361)
- SPARC (secreted protein acidic and cysteine rich)
- PTPRK (protein tyrosine phosphatase receptor type K)
- FLT1 (fms related receptor tyrosine kinase 1)
- MIR149 (microRNA 149)
- CAV1 (caveolin 1)
- MIR487B (microRNA 487b)
- ATOH8 (atonal bHLH transcription factor 8)
- MIR22 (microRNA 22)
- MIR133B (microRNA 133b)
- SYNJ2BP (synaptojanin 2 binding protein)
- MIR34A (microRNA 34a)
- CNMD (chondromodulin)
- PTPRM (protein tyrosine phosphatase receptor type M)
- MIR15A (microRNA 15a)
- PDCD10 (programmed cell death 10)
- MIR497 (microRNA 497)
- MIR503 (microRNA 503)
- MIR329-1 (microRNA 329-1)
- ACVRL1 (activin A receptor like type 1)
- MIR181C (microRNA 181c)
- MIR15B (microRNA 15b)
- FBXW7 (F-box and WD repeat domain containing 7)
- MIR30B (microRNA 30b)
- GHRL (ghrelin and obestatin prepropeptide)
- ROBO1 (roundabout guidance receptor 1)
- GATA3 (GATA binding protein 3)
- KLF9 (KLF transcription factor 9)
- MIR126 (microRNA 126)
- MIR98 (microRNA 98)
- MIR24-1 (microRNA 24-1)
- MIR125B1 (microRNA 125b-1)
- MIR494 (microRNA 494)
- PRL (prolactin)
- MIR152 (microRNA 152)
- MIR492 (microRNA 492)
- APOH (apolipoprotein H)
- SULF1 (sulfatase 1)
- THBS1 (thrombospondin 1)
- MED1 (mediator complex subunit 1)
- APOE (apolipoprotein E)
- SNAI2 (snail family transcriptional repressor 2)
- ATP5F1A (ATP synthase F1 subunit alpha)
- NR2F2 (nuclear receptor subfamily 2 group F member 2)
- CASK (calcium/calmodulin dependent serine protein kinase)
- MIR21 (microRNA 21)
- AIMP1 (aminoacyl tRNA synthetase complex interacting multifunctional protein 1)
- CAV2 (caveolin 2)
- KRIT1 (KRIT1 ankyrin repeat containing)
- VASH1 (vasohibin 1)
- MIR495 (microRNA 495)
- MIR410 (microRNA 410)
- MIR30E (microRNA 30e)
- BRCA2 (BRCA2 DNA repair associated)
- MIR146A (microRNA 146a)
- RGCC (regulator of cell cycle)
- MIR20B (microRNA 20b)
- TNF (tumor necrosis factor)
- SCG2 (secretogranin II)
- VDR (vitamin D receptor)
- MIR132 (microRNA 132)
- CXCR3 (C-X-C motif chemokine receptor 3)
- MIR222 (microRNA 222)
- GATA6 (GATA binding protein 6)
- STAT1 (signal transducer and activator of transcription 1)
- MIR129-1 (microRNA 129-1)
- CEACAM1 (CEA cell adhesion molecule 1)

Identifier: GO:0050680
Synonyms: down regulation of epithelial cell proliferation; down-regulation of epithelial cell proliferation; downregulation of epithelial cell proliferation
Parent terms: is a negative regulation of cell population proliferation; is a regulation of epithelial cell proliferation
Regulates: negatively regulates epithelial cell proliferation
Child terms with annotated genes: negative regulation of endothelial cell proliferation (77); negative regulation of keratinocyte proliferation (9); negative regulation of mammary gland epithelial cell proliferation (3); negative regulation of epithelial cell proliferation involved in prostate gland development (1); negative regulation of synoviocyte proliferation (1); negative regulation of sebum secreting cell proliferation (1); negative regulation of thyroid gland epithelial cell proliferation (1); negative regulation of type B pancreatic cell proliferation (1); negative regulation of hepatocyte proliferation (2); negative regulation of epithelial cell proliferation involved in lung morphogenesis (1)
